Organism: Homo sapiens
Source: miEAA, NPInter mature

microRNAs (20):
- hsa-miR-103a-2-5p
- hsa-miR-106a-3p
- hsa-miR-106b-3p
- hsa-miR-193b-3p
- hsa-miR-20b-3p
- hsa-miR-28-3p
- hsa-miR-301a-3p
- hsa-miR-3064-3p
- hsa-miR-330-3p
- hsa-miR-365a-3p
- hsa-miR-365b-3p
- hsa-miR-433-3p
- hsa-miR-488-3p
- hsa-miR-491-3p
- hsa-miR-503-3p
- hsa-miR-519d-3p
- hsa-miR-526b-3p
- hsa-miR-6835-3p
- hsa-miR-877-3p
- hsa-miR-93-3p

microRNA set: MBD4
